Organism: Drosophila melanogaster
Source: Alliance of Genome Resources curated wild-type expression

Genes expressed here (4):
- sd (scalloped): (embryonic stage 14, immunohistochemistry) PMID:23389965
- CG43658 (uncharacterized protein): (prepupal stage P3, RNA in situ) PMID:20851182
- kirre (kin of irre): (third instar larval stage, in situ reporter) PMID:15537687
- pnt (pointed): (prepupal stage P3, in situ reporter) PMID:15965980; (third instar larval stage, in situ reporter) PMID:15965980

Further genes annotated to more specific terms (1):
- Scr (Sex combs reduced)

Structure: adepithelial cell of leg disc
Adepithelial cell associated with a leg imaginal disc. This cell will give rise to the muscle cells of the adult leg (Broadie and Bate, 1991).
Identifier: FBbt:00100788
Synonyms: adepithelial cell of ventral thoracic disc; muscle leg precursor cell
Parent terms: is a adepithelial cell; is a thoracic adult muscle precursor cell; part of larval thoracic segment
Child terms with annotated genes: adepithelial cell of mesothoracic leg disc (1)
